Organism: Caenorhabditis elegans
Source: WormEnrichr library GO Biological Process GeneRIF
Set type: genes linked to the term through PubMed papers that mention both

Genes (66):
- act-1 (Actin-1)
- ani-1 (Anillin-like protein 1)
- aptf-2 (Transcription factor aptf-2)
- aptf-4 (Transcription factor aptf-4)
- catp-1 (Cation-transporting P-type ATPase N-terminal domain-containing protein)
- cdc-42 (Cell division control protein 42 homolog)
- ced-10 (Ras-related protein ced-10)
- ceh-16 (Homeobox protein engrailed-like ceh-16)
- crml-1 (CARMIL pleckstrin homology domain-containing protein)
- dapk-1 (Death-associated protein kinase dapk-1;non-specific serine/threonine protein kinase)
- dbl-1 (Protein dbl-1)
- dyn-1 (Dynamin)
- eff-1 (Protein kinase domain-containing protein)
- efn-4 (Ephrin-4)
- egl-15 (Myoblast growth factor receptor egl-15;receptor protein-tyrosine kinase)
- eif-2alpha (Eukaryotic translation initiation factor 2 subunit 1)
- elt-3 (Transcription factor elt-3)
- frk-1 (Fer-related kinase 1)
- gstk-1 (Glutathione S-transferase kappa 1)
- gstk-2 (Glutathione s-transferase kappa 2)
- hmp-1 (Alpha-catenin-like protein hmp-1;Vinculin)
- ins-11 (B-chain-like peptide)
- let-502 (Rho-associated protein kinase let-502)
- let-653 (Protein let-653)
- let-7 (ncRNA)
- lin-14 (Protein lin-14)
- lin-2 (Protein lin-2)
- lin-22 (Helix-loop-helix protein lin-22)
- lin-41 (Protein lin-41)
- lin-42 (PAS domain-containing protein;Period protein homolog lin-42)
- lin-44 (Abnormal cell lineage protein 44)
- mab-20 (Semaphorin-2A)
- mab-5 (Homeobox protein mab-5)
- mcm-4 (DNA replication licensing factor mcm-4)
- mig-2 (Ras-related C3 botulinum toxin substrate 1;Signal recognition particle protein)
- mir-79 (ncRNA)
- mlt-10 (Molting protein mlt-10)
- mua-6 (Intermediate filament protein ifa-2)
- nhr-25 (Nuclear hormone receptor family member nhr-25)
- par-3 (PDZ domain-containing protein;Partitioning defective protein 3)
- par-6 (Partitioning defective protein 6)
- pax-3 (Paired box protein 3 homolog)
- pha-1 (F-box domain-containing protein;FTH domain-containing protein)
- pinn-1 (Peptidyl-prolyl cis-trans isomerase)
- plx-2 (Plexin-2)
- pps-1 (Sulfate adenylyltransferase)
- ptrn-1 (Patronin (microtubule-binding protein) homolog)
- pxn-2 (Peroxidasin homolog pxn-2)
- rab-5 (small monomeric GTPase)
- rga-2 (Rho GTPase-activating protein 20)
- sax-3 (Protein sax-3)
- sid-3 (Tyrosine-protein kinase sid-3)
- soap-1 (HEAT repeat-containing protein 5B)
- spon-1 (Spondin-1)
- suro-1 (Putative carboxypeptidase suro-1)
- sydn-1 (Synaptic defective enhancer 1)
- ten-1 (EGF-like domain-containing protein;Teneurin-1;Tox-GHH domain-containing protein)
- toca-1 (Transducer of Cdc42-dependent actin assembly protein 1 homolog)
- toca-2 (Transducer of Cdc42-dependent actin assembly protein 2 homolog)
- trd-1 (Tetratricopeptide repeat-containing protein trd-1)
- tsp-15 (Tetraspanin-15)
- unc-73 (CRAL-TRIO domain-containing protein;DH domain-containing protein;Rho guanine nucleotide exchange factor 26;Triple functional domain protein)
- unc-94 (Tropomodulin)
- vab-1 (Ephrin receptor 1)
- wve-1 (WH2 domain-containing protein;Wiskott-Aldrich syndrome protein family member)
- zeel-1 (TIR domain-containing protein)

Gene set: epidermis development (GO:0008544)
